Organism: Homo sapiens
Source: MSigDB 2026.2.Hs, WikiPathways

Members (29):
- DKK4 (dickkopf Wnt signaling pathway inhibitor 4)
- TGFBR3 (transforming growth factor beta receptor 3)
- RAF1 (Raf-1 proto-oncogene, serine/threonine kinase)
- AKT1 (AKT serine/threonine kinase 1)
- TGFBR2 (transforming growth factor beta receptor 2)
- MTOR (mechanistic target of rapamycin kinase)
- SMAD4 (SMAD family member 4)
- SMAD3 (SMAD family member 3)
- APC (APC regulator of Wnt signaling pathway)
- TGFB1 (transforming growth factor beta 1)
- SMAD2 (SMAD family member 2)
- MET (MET proto-oncogene, receptor tyrosine kinase)
- EGFR (epidermal growth factor receptor)
- HRAS (HRas proto-oncogene, GTPase)
- WNT5A (Wnt family member 5A)
- AXIN1 (axin 1)
- NRAS (NRAS proto-oncogene, GTPase)
- KRAS (KRas proto-oncogene, GTPase)
- TGFB3 (transforming growth factor beta 3)
- TGFBR1 (transforming growth factor beta receptor 1)
- TGFA (transforming growth factor alpha)
- WNT3A (Wnt family member 3A)
- CTNNB1 (catenin beta 1)
- ERBB2 (erb-b2 receptor tyrosine kinase 2)
- TGFB2 (transforming growth factor beta 2)
- MFGE8 (milk fat globule EGF and factor V/VIII domain containing)
- TSPAN8 (tetraspanin 8)
- HGF (hepatocyte growth factor)
- PROM1 (prominin 1)

Set: WP_EXTRACELLULAR_VESICLE_MEDIATED_SIGNALING_IN_RECIPIENT_CELLS
Extracellular vesicle mediated signaling in recipient cells
Exact source: WP2870
